Organism: Mus musculus
Source: Alliance of Genome Resources curated wild-type expression
Aspect: anatomical structure

Genes expressed here (21):
- Ptch1 (patched 1): (TS23, RNA in situ) PMID:22547067
- Arfgap1 (ARF GTPase activating protein 1): (TS23, RNA in situ) PMID:21267068
- Nog (noggin): (TS23, RNA in situ) PMID:22547067
- Bglap2 (bone gamma-carboxyglutamate protein 2): (TS23, RNA in situ) PMID:22547067
- Ibsp (integrin binding sialoprotein): (TS23, RNA in situ) PMID:22547067
- Trip10 (thyroid hormone receptor interactor 10): (TS23, RNA in situ) PMID:21267068
- Dlx5 (distal-less homeobox 5): (TS23, RNA in situ) PMID:22547067
- Smad5 (SMAD family member 5): (TS23, immunohistochemistry) PMID:22547067
- Ihh (Indian hedgehog): (TS23, RNA in situ) PMID:22547067
- Spp1 (secreted phosphoprotein 1): (TS23, RNA in situ) PMID:9310332
- Eif2b1 (eukaryotic translation initiation factor 2B, subunit alpha): (TS23, RNA in situ) PMID:21267068
- Smad9 (SMAD family member 9): (TS23, immunohistochemistry) PMID:22547067
- Bmp4 (bone morphogenetic protein 4): (TS23, RNA in situ) PMID:22547067
- Lim2 (lens intrinsic membrane protein 2): (TS23, RNA in situ) PMID:21267068
- Bglap (bone gamma carboxyglutamate protein): (TS23, RNA in situ) PMID:22547067
- Fgfr2 (fibroblast growth factor receptor 2): (TS23, RNA in situ) PMID:9310332
- Smad1 (SMAD family member 1): (TS23, immunohistochemistry) PMID:22547067
- Runx2 (runt related transcription factor 2): (TS23, RNA in situ) PMID:22547067; (TS22, immunohistochemistry) PMID:25511173
- Msx2 (msh homeobox 2): (TS23, RNA in situ) PMID:22547067
- Bmp2 (bone morphogenetic protein 2): (TS23, RNA in situ) PMID:22547067
- Bcl11b (B cell leukemia/lymphoma 11B): (TS22, immunohistochemistry) PMID:25511173

Structure: inter-parietal bone primordium
Identifier: EMAPA:18018
Parent terms: is a cranium bone primordium; part of vault of skull
